# hydroxyisourate hydrolase activity

Organism: Caenorhabditis elegans
Source: Gene Ontology annotations
Aspect: molecular function
Evidence codes: IEA electronic annotation

Catalysis of the reaction: 5-hydroxyisourate + H2O = 5-hydroxy-2-oxo-4-ureido-2,5-dihydro-1H-imidazole-5-carboxylate + H+.

Genes annotated directly (2):
- R09H10.3 (putative 5-hydroxyisourate hydrolase R09H10.3): enables, IEA
- ZK697.8 (putative 5-hydroxyisourate hydrolase ZK697.8): enables, IEA

Identifier: GO:0033971
Parent terms: is a hydrolase activity, acting on carbon-nitrogen (but not peptide) bonds, in cyclic amides
